# Unchar-7 iModulon

Organism: Bradyrhizobium diazoefficiens USDA 110
Source: iModulonDB, dataset modulome
Method: independent component analysis of an RNA expression compendium
Expression variance explained: 0.09%

Member genes:
- blr2588
- bll5528
- bll0266
- bsr3027
- blr3612
- bll7277
- bll5297
- bll1674
- blr8254
- bsl6108
- bll6913
- bsr3760
- blr7324
- blr8194
- bll7837
- bll0415
- blr3186
- blr3761
- blr7315
- blr1837
- bsr7662
- bll7014
- bll6875
- blr2415
- blr3398
- blr5302
- blr6208
- bll8084
- bll0064
- bll8257
- blr5305
- bll8164
- bll6920
- blr3429
- bll1697
- bll8195
- bll8212
- blr4768
- bll8309
- bll3655
- blr8204
- blr4928
- bll3300
- bll7634
- bll0031
- blr8289
- bsr0027
- bll8202
- bsr8247
- bll8251
- blr7871
- bsl1939
- bsl4767
- blr5260
- blr1611
- blr0035
- bll3988
- bsl2266
- bll2793
- bll3298
- blr1653
- bll1794
- bsl2181
- blr3533
- bll2443
- blr6172
- blr3618
- bll6383
- blr5104
- bsl7690
- bll8258
- bll1290
- bll8295
- bll0040
- bll5237
- bll6915
- bll7413
- blr3097
- blr1049
- bsr5054
- bsr5223
- bll0292
- bll2252
- blr4215
- blr8175
- bll6238
- bll8288
- blr6884
- bll4005
- bll0408
- blr0062
- bsr5791
- bsr3151
- bsl8059
- bll6239
- blr8172
- blr4804
- blr5213
- blr5960
- blr3358
- bll6821
- bll5737
- blr1196
- bll6847
- blr1573
- blr5554
- bll5216
- blr8022
- blr4100
- bsr0033
- bll6323
- blr2409
- blr3633
- bll6038
- blr0325
- bll4425
- bsr0022
- bll0197
- blr7870
- blr1198
- bsr4668
- bsl8305
- bsr3556
- blr3202

Regulator: Unchar
Function: Unknown
Category: Uncharacterized
